Signature: Lymphoma_Wouters07_223genes
Species: Homo sapiens
Database: GeneSigDB
Description: Table 2a. Genes differentially upregulated in GEP cluster #4 AML cases with silenced CEBPA compared to GEP cluster #4 cases with CEBPA mutation.
Tissue: Lymphoma
Study organism: Human
Platform: affy_U133A
Source paper: PMID 17671232, TableS2a1

Genes (183):
FANCL, PRKCQ, SCD, BUB3, HMGCS1, APPBP2, CC2D1A, BMAL2, TRBC2, CSNK1E, GBP1, PCBP3, SMARCD1, UBAP2L, DNAJC10, ADCY6, PAFAH1B3, LEPROTL1, MAPRE2, NOTCH1, AE000661.11, PTP4A3, YKT6, ZNF512B, RAB15,
ISYNA1, PDK2, KLHL23, MUM1, CYFIP2, TBCD, SPATS2, ATP13A2, DNMT3B, AUTS2, GRIK5, BCL7A, TPM1, ARAP2, PGGHG, SERPINE2, ELOVL5, ZCCHC24, SREBF2, TXNRD3, AC068039.4, USP18, FYN, SLCO4A1, MEF2A,
PIAS4, GIT1, ZNF219, SLC25A12, ZNF146, CD3D, PCCA, EVL, AP1S1, MED13L, SRPK2, AC104698.1, ADGRG1, PAK4, BCL2, SEMA4F, TRAM2, SEMA4D, TNFRSF25, MGST2, KLF12, INSL3, MSANTD2, CEMIP2, FEM1B,
NYNRIN, PRKCH, FBXL6, DNAJC1, CEP70, FAM168A, SMAD3, CD7, CPPED1, LIMS2, KATNBL1, ARHGAP32, FAIM, SAYSD1, PPFIA1, SHFL, NFRKB, ALDH2, ZNF711, TRGC2, CD3G, SQLE, MYO18A, JADE3, CD247,
PALM, LDLR, MFGE8, GUCY1B1, SYNJ2, EFHC2, SLC35G2, ARHGEF3, FBXO21, ZC4H2, LRP5, ZEB1, HEBP2, DESI2, LRRC61, F2RL1, BICRA, TMEM161A, PHC1, TRAF3, VANGL1, TOX, IL7R, PHACTR2, F2R,
KIF3A, BMP1, INSIG2, MTA1, MDK, CYB561, RAB13, LTBP3, VAT1, SPRY1, BCAT1, LRP12, SPTAN1, OBSL1, HS6ST1, GALNT12, CCDC93, ABCA2, MACO1, FADS1, POLM, SIPA1L3, FBXO41, SFXN3, HOOK2,
JAM3, MAST4, CDK8, LCK, SLC26A6, PPFIA3, MLLT3, GBP2, KDM2A, NPC1, BIN1, SIN3B, VEZF1, CARMIL1, ZNF665, AKT1, PTPA, ZNF358, ZNF177, SLC7A1, CEBPG, TBC1D17, PATZ1, SGPL1, STK3,
ADGRE2, CNOT3, SIGIRR, HMGCR, SLC5A3, TULP3, RCE1, NEK7
